Organism: Homo sapiens
Source: DisGeNET, all sources
Class: Neoplastic Process

Score below 0.1, mostly text-mined (86):
- VEGFA (vascular endothelial growth factor A)
- ALB (albumin)
- EPCAM (epithelial cell adhesion molecule)
- ABCB1 (ATP binding cassette subfamily B member 1)
- CD44 (CD44 molecule (IN blood group))
- CCR6 (C-C motif chemokine receptor 6)
- HGF (hepatocyte growth factor)
- IL2 (interleukin 2)
- TBC1D9 (TBC1 domain family member 9)
- AREG (amphiregulin)
- HCN2 (hyperpolarization activated cyclic nucleotide gated potassium and sodium channel 2)
- CD9 (CD9 molecule)
- CD80 (CD80 molecule)
- CD86 (CD86 molecule)
- CCR4 (C-C motif chemokine receptor 4)
- CTLA4 (cytotoxic T-lymphocyte associated protein 4)
- HBEGF (heparin binding EGF like growth factor)
- LPAR1 (lysophosphatidic acid receptor 1)
- EGFR (epidermal growth factor receptor)
- ERBB2 (erb-b2 receptor tyrosine kinase 2)
- FGFR2 (fibroblast growth factor receptor 2)
- FHIT (fragile histidine triad diadenosine triphosphatase)
- GLB1 (galactosidase beta 1)
- CCR10 (C-C motif chemokine receptor 10)
- CXCR3 (C-X-C motif chemokine receptor 3)
- HLA-G (major histocompatibility complex, class I, G)
- HSPD1 (heat shock protein family D (Hsp60) member 1)
- IFI27 (interferon alpha inducible protein 27)
- IFNB1 (interferon beta 1)
- IL4 (interleukin 4)
- IL6 (interleukin 6)
- CXCL8 (C-X-C motif chemokine ligand 8)
- IL10 (interleukin 10)
- CXCL10 (C-X-C motif chemokine ligand 10)
- ITPR1 (inositol 1,4,5-trisphosphate receptor type 1)
- ITPR2 (inositol 1,4,5-trisphosphate receptor type 2)
- ITPR3 (inositol 1,4,5-trisphosphate receptor type 3)
- KDR (kinase insert domain receptor)
- LEP (leptin)
- MAGEA3 (MAGE family member A3)
- MCC (MCC regulator of Wnt signaling pathway)
- MT-CO2 (mitochondrially encoded cytochrome c oxidase II)
- SERPINF1 (serpin family F member 1)
- SERPINA1 (serpin family A member 1)
- PSMD9 (proteasome 26S subunit, non-ATPase 9)
- PTGS2 (prostaglandin-endoperoxide synthase 2)
- XCL1 (X-C motif chemokine ligand 1)
- CXCL12 (C-X-C motif chemokine ligand 12)
- SHOX2 (SHOX homeobox 2)
- SOD2 (superoxide dismutase 2)
- XCL2 (X-C motif chemokine ligand 2)
- TEK (TEK receptor tyrosine kinase)
- TGFB1 (transforming growth factor beta 1)
- TLR4 (toll like receptor 4)
- TNF (tumor necrosis factor)
- TNFRSF1B (TNF receptor superfamily member 1B)
- TP53 (tumor protein p53)
- TNFSF10 (TNF superfamily member 10)
- TNFRSF10D (TNF receptor superfamily member 10d)
- CFLAR (CASP8 and FADD like apoptosis regulator)
- SLC16A4 (solute carrier family 16 member 4)
- SLC16A3 (solute carrier family 16 member 3)
- LPAR2 (lysophosphatidic acid receptor 2)
- CARTPT (CART prepropeptide)
- ZNRD2 (zinc ribbon domain containing 2)
- POSTN (periostin)
- DCTN6 (dynactin subunit 6)
- SEPTIN9 (septin 9)
- SLC17A5 (solute carrier family 17 member 5)
- TMED7 (transmembrane p24 trafficking protein 7)
- GAL (galanin and GMAP prepropeptide)
- HSPA14 (heat shock protein family A (Hsp70) member 14)
- ZBTB7A (zinc finger and BTB domain containing 7A)
- AKIRIN2 (akirin 2)
- SLC47A1 (solute carrier family 47 member 1)
- PNPLA2 (patatin like domain 2, triacylglycerol lipase)
- HAVCR2 (hepatitis A virus cellular receptor 2)
- MUC16 (mucin 16, cell surface associated)
- DDX53 (DEAD-box helicase 53)
- ARSI (arylsulfatase family member I)
- TICAM2 (TIR domain containing adaptor molecule 2)
- CD24 (CD24 molecule)
- TMED7-TICAM2 (TMED7-TICAM2 readthrough)
- MIR4270 (microRNA 4270)
- MTCO2P12 (MT-CO2 pseudogene 12)
- H3P23 (H3 histone pseudogene 23)

Disease: Malignant ascites
UMLS: C0220656
